# positive regulation of vasculogenesis (GO:2001214)

Organism: Mus musculus
Source: miEAA, GO Annotations indirect mature

microRNAs (30):
mmu-miR-124-3p mmu-miR-1912-3p mmu-miR-1952 mmu-miR-19b-3p mmu-miR-329-3p mmu-miR-344d-3p mmu-miR-344e-3p mmu-miR-3473c mmu-miR-362-3p mmu-miR-369-3p mmu-miR-374b-5p mmu-miR-374c-5p mmu-miR-410-3p mmu-miR-425-5p mmu-miR-466d-5p mmu-miR-466f mmu-miR-466f-5p mmu-miR-466h-5p mmu-miR-466i-3p mmu-miR-466i-5p mmu-miR-466j mmu-miR-466k mmu-miR-466l-5p mmu-miR-466m-5p mmu-miR-466n-5p
mmu-miR-467e-5p mmu-miR-467h mmu-miR-511-3p mmu-miR-669m-5p mmu-miR-677-5p
